GO term: resolution of meiotic recombination intermediates
Species: Drosophila melanogaster
Database: Gene Ontology annotations
Description: The cleavage and rejoining of intermediates, such as Holliday junctions, formed during meiotic recombination to produce two intact molecules in which genetic material has been exchanged.
Identifier: GO:0000712
Parent terms: is a meiosis I cell cycle process; part of reciprocal meiotic recombination
Aspect: biological process
Evidence codes: IBA biological aspect of ancestor; IMP mutant phenotype; TAS traceable author statement

Genes annotated directly (6):
- Mcm5 (Minichromosome maintenance 5): involved in, IMP PMID:17565942
- mus312 (mutagen-sensitive 312): involved in, IMP PMID:12504024; IBA
- hdm (hold'em): involved in, IMP PMID:18957705; IBA
- Ercc1 (Ercc1): involved in, IMP PMID:18957705
- mei-9 (meiotic 9): involved in, TAS PMID:12504024; IMP PMID:17339219; IBA
- c(2)M (crossover suppressor on 2 of Manheim): involved in, IMP PMID:12593793

Genes annotated directly: involved in, IBA (4):
Top2, mus81, CG42391, CG8679
